ZKSCAN4 human tf ARCHS4 coexpression
Homo sapiens, Enrichr library ARCHS4 TFs Coexp

Set type: genes whose expression correlates most with the named gene across public RNA-seq samples
Resource: http://amp.pharm.mssm.edu/archs4

Genes (299):
ZNF77, RP11-452K12.6, RP11-15H20.8, WDR48, DPH7, ZNF410, GALNT7, ZNF300, SMARCB1, RBM4, FCHSD2, ENPP4, RP3-415N12.1, TUT1, VN1R108P, NKIRAS2, ZNF436, PFN1P8, NUDCD3, ZNF782, AZU1, FANCG, CNTNAP5, NTPCR, CHMP1B,
TRAFD1, AC009977.1, RP11-694I15.7, CHD9, RPS15AP6, ZNF182, SVOP, PCDHB18P, PNMA1, KLC1, FAM217B, PJA1, SMARCE1, KLHL22, FAM114A2, TMEM198, INTS4, REM2, PSPC1, LINC00265-2P, PNISR, AC009014.3, RHBDD3, RP5-1028K7.3, CENPV,
C8orf33, BSCL2, VDAC2, TUBB2BP1, LUC7L3, OSER1, NCBP2AS2, KIFBP, LYG1, HSDL1, TEX13D, RP11-533K9.3, KLF7P1, ATAT1, ZNF606, MTND4P25, UQCC1, PHKG2, TET2, ZNF355P, KLHL7, RP11-403I13.10, PIGO, DHX30, PCDHB16,
AC027612.6, AC073072.1, RP11-93M12.1, CRMP1, TMEM229A, PRPF31, BTBD10, RP11-16E23.4, RP1-179P9.3, TUBB2B, MED26, DLX6, RP11-96J15.2, TAS2R14, AC103563.4, MLLT11, ASB12, TRAPPC3, VPS35, TRAPPC11, TNFRSF11A, DDX5, CIAO1, RP11-154P18.2, NUP50,
ZNF611, SDHAP2, CHRNA5, HDHD5, SHOC2, ZNF79, ENPP7P2, ZFP28, RP11-757G14.3, ATXN10, FLYWCH2, TMEM17, AC005682.6, ZNF416, ADM, AKAP7, RP11-80I15.1, INA, FAM3A, ATP5F1B, SOCS5P4, CTC-359D24.3, ZNF699, GLB1, ST8SIA2,
ING4, DENND6B, CLCP1, NPFFR2, ARFRP1, TUBB3, ZNF821, RPP25L, CDPF1, MAT2A, C5orf34, ZNF57, CTD-2647E9.1, LOC440461, ZNF574, BLCAP, SDHAP1, DACH1, SUPT20H, TBCC, AC007560.1, H3C6, YWHAQ, SLC7A6OS, RP11-801G16.2,
CH17-13I23.3, B9D2, TXNL1, CCDC144NL, PEX1, CYP26A1, PPIAP33, USP11, ACD, GTF2H2C_2, PAIP1P1, RALGPS1, COG1, VPREB1, NME6, FEZ2, CYREN, KLHL11, RP11-475I24.1, SLC25A19, HSD17B7, VCPIP1, ARMC12, ARFGAP2, KRT18P7,
BTF3L4P1, ZNF764, RP11-107K17.2, SLC25A43, MAGED4B, NOL4, PPY2P, CTB-50E14.5, SH2B2, AC016753.1, MARS1, IGLV5-52, PRKAG1, ATP6V1G2, C10orf88, RBL1, PPY, CARM1LP, PAIP2, AOX2P, ZBTB49, PFDN1, REEP1, RADX, EPCIP,
MCRIP2P1, OR1R1, AOX3P, DOLPP1, RTN3, EXOC6, RP11-211N8.3, RP11-17M15.2, RP11-723O4.3, MTCO1P28, GLMN, ZNF135, MAGED2, PISD, EDEM2, RNF10, GLA, B4GALT3, C17orf100, ACTL6B, C21orf91, NREP, MINDY2, AGGF1P10, GLE1,
AC004951.5, NEK1, CLP1, RPL12P44, LRRC24, SOX4, MTCO1P46, CYFIP2, SPNS3, RRP7BP, TEN1, IMPACT, PDE1A, FNBP1L, RP13-1056D16.2, SOHLH2, AC006116.27, MCM9, PRSS48, UNC119, TOPORS, JPT1, LRFN5, RP11-287D1.3, ZNF627,
C1orf226, MAGOH2P, RP11-178C3.1, ZNF230, RRN3, TM2D3, OR52H2P, ADAT3, NANP, AC004967.7, ZNF549, ZNF805, EGLN2, ARPIN-AP3S2, GNG2, CDRT15P14, EIF4A3, GUF1, PLK5, ACRV1, CXCL12, COPS7A, RAE1, CNOT8, RAB6A,
L3MBTL3, RP11-311P8.2, PPIP5K2, LHX9, MTMR8, UBE2Q2P16, RPL5P13, COX6B1P3, FRMD7, DNAJC25, INTS4P2, HCN3, FBXL6, PAFAH1B3, CDC37P1, PDZRN4, ANAPC4, DLX1, RP13-33H18.1, CFD, TEX14BP, NPW, PSKH1, MFSD11
